Organism: Mus musculus
Source: Alliance of Genome Resources disease annotations
Evidence codes: IEA electronic annotation

Associated genes (1):
- Ercc2 (excision repair cross-complementing rodent repair deficiency, complementation group 2): implicated via orthology, IEA based on ERCC2 (Hsa)

Disease: photosensitive trichothiodystrophy 1
A photosensitive trichothiodystrophy that has material basis in homozygous or compound heterozygous mutation in the ERCC2 gene on chromosome 19q13.32.
Identifier: DOID:0111873
Synonyms: Congenital Ichthyosis with Trichothiodystrophy; ICHTHYOSIFORM ERYTHRODERMA WITH HAIR ABNORMALITY AND MENTAL AND GROWTH RETARDATION; trichothiodystrophy type 1; TTD1; TTDP
Parent terms: is a autosomal recessive disease; is a intellectual disability; is a ichthyosis; is a ectodermal dysplasia; is a photosensitive trichothiodystrophy; is a nail disease; is a hair disease
